# Abnormal clitoris morphology

Organism: Homo sapiens
Source: Human Phenotype Ontology gene annotations

Any structural abnormality of the clitoris.

Genes with this phenotype in their diseases (3):
- TALDO1 (transaldolase 1): Transaldolase deficiency (ORPHA:101028, frequent)
- ISL1 (ISL LIM homeobox 1): Classic bladder exstrophy (ORPHA:93930, very frequent)
- TP63 (tumor protein p63): Classic bladder exstrophy (ORPHA:93930, very frequent)

Further genes annotated to more specific terms (95):
- PEX11B (peroxisomal biogenesis factor 11 beta)
- FGFR2 (fibroblast growth factor receptor 2)
- AR (androgen receptor)
- GAD1 (glutamate decarboxylase 1)
- WNT5A (Wnt family member 5A)
- GMNN (geminin DNA replication inhibitor)
- ROR2 (ROR family WNT receptor 2)
- SNORD116-1 (small nucleolar RNA, C/D box 116-1)
- MKRN3-AS1 (MKRN3 antisense RNA 1)
- FIG4 (FIG4 phosphoinositide 5-phosphatase)
- ARID1B (AT-rich interaction domain 1B)
- INSR (insulin receptor)
- SIM1 (SIM bHLH transcription factor 1)
- CDC6 (cell division cycle 6)
- CYP11A1 (cytochrome P450 family 11 subfamily A member 1)
- TOP2B (DNA topoisomerase II beta)
- HSD3B2 (hydroxy-delta-5-steroid dehydrogenase, 3 beta- and steroid delta-isomerase 2)
- FDXR (ferredoxin reductase)
- PPP2R3C (protein phosphatase 2 regulatory subunit B''gamma)
- CEP152 (centrosomal protein 152)
- ZFPM2 (zinc finger protein, FOG family member 2)
- RAB3GAP2 (RAB3 GTPase activating non-catalytic protein subunit 2)
- VAMP7 (vesicle associated membrane protein 7)
- NPAP1 (nuclear pore associated protein 1)
- CD96 (CD96 molecule)
- UBE3B (ubiquitin protein ligase E3B)
- PEX26 (peroxisomal biogenesis factor 26)
- PEX16 (peroxisomal biogenesis factor 16)
- PEX1 (peroxisomal biogenesis factor 1)
- AGPAT2 (1-acylglycerol-3-phosphate O-acyltransferase 2)
- PEX2 (peroxisomal biogenesis factor 2)
- CCNQ (cyclin Q)
- DHX37 (DEAH-box helicase 37)
- PEX3 (peroxisomal biogenesis factor 3)
- COX7B (cytochrome c oxidase subunit 7B)
- TRAIP (TRAF interacting protein)
- VAC14 (VAC14 component of PIKFYVE complex)
- RAB18 (RAB18, member RAS oncogene family)
- HERC2 (HECT and RLD domain containing E3 ubiquitin protein ligase 2)
- ATR (ATR checkpoint kinase)
- DVL1 (dishevelled segment polarity protein 1)
- DONSON (DNA replication fork stabilization factor DONSON)
- SNRPN (small nuclear ribonucleoprotein polypeptide N)
- UBR1 (ubiquitin protein ligase E3 component n-recognin 1)
- SOX9 (SRY-box transcription factor 9)
- RSPO1 (R-spondin 1)
- MED25 (mediator complex subunit 25)
- TOE1 (target of EGR1, exonuclease)
- TBC1D20 (TBC1 domain family member 20)
- PEX12 (peroxisomal biogenesis factor 12)
- PORCN (porcupine O-acyltransferase)
- PEX5 (peroxisomal biogenesis factor 5)
- SNHG14 (small nucleolar RNA host gene 14)
- OCA2 (OCA2 melanosomal transmembrane protein)
- PEX19 (peroxisomal biogenesis factor 19)
- FZD2 (frizzled class receptor 2)
- ORC1 (origin recognition complex subunit 1)
- NDUFB11 (NADH:ubiquinone oxidoreductase subunit B11)
- ATIC (5-aminoimidazole-4-carboxamide ribonucleotide formyltransferase/IMP cyclohydrolase)
- PEX6 (peroxisomal biogenesis factor 6)
- MAGEL2 (MAGE family member L2)
- PPP1R12A (protein phosphatase 1 regulatory subunit 12A)
- BSCL2 (BSCL2 lipid droplet biogenesis associated, seipin)
- GATA4 (GATA binding protein 4)
- SRY (sex determining region Y)
- MKRN3 (makorin ring finger protein 3)
- DVL3 (dishevelled segment polarity protein 3)
- FRAS1 (Fraser extracellular matrix complex subunit 1)
- WWOX (WW domain containing oxidoreductase)
- HCCS (holocytochrome c synthase)
- DHCR7 (7-dehydrocholesterol reductase)
- CYP11B1 (cytochrome P450 family 11 subfamily B member 1)
- B3GLCT (beta 3-glucosyltransferase)
- HSD17B3 (hydroxysteroid 17-beta dehydrogenase 3)
- PWAR1 (Prader Willi/Angelman region RNA 1)
- ORC4 (origin recognition complex subunit 4)
- KAT6B (lysine acetyltransferase 6B)
- ESCO2 (establishment of sister chromatid cohesion N-acetyltransferase 2)
- PEX10 (peroxisomal biogenesis factor 10)
- WT1 (WT1 transcription factor)
- POC1A (POC1 centriolar protein A)
- MAP3K1 (mitogen-activated protein kinase kinase kinase 1)
- CDC45 (cell division cycle 45)
- POR (cytochrome p450 oxidoreductase)
- NR0B1 (nuclear receptor subfamily 0 group B member 1)
- CACHD1 (cache domain containing 1)
- ORC6 (origin recognition complex subunit 6)
- PWRN1 (Prader-Willi region non-protein coding RNA 1)
- CDT1 (chromatin licensing and DNA replication factor 1)
- PEX14 (peroxisomal biogenesis factor 14)
- RAB3GAP1 (RAB3 GTPase activating protein catalytic subunit 1)
- PEX13 (peroxisomal biogenesis factor 13)
- SNORD115-1 (small nucleolar RNA, C/D box 115-1)
- NDN (necdin, MAGE family member)
- NR5A1 (nuclear receptor subfamily 5 group A member 1)

Identifier: HP:0000056
Synonyms: Abnormality of the clit; Abnormality of the clitoris
Parent terms: is a Abnormal female external genitalia morphology
Child terms with annotated genes: Abnormal size of the clitoris (69); Aplasia/Hypoplasia of the clitoris (34)
